Multiple congenital contractures
Homo sapiens, Enrichr library Rare Diseases AutoRIF Gene Lists

Set type: genes associated with a disease
Resource: https://amp.pharm.mssm.edu/geneshot/

Genes (159):
MYH7, CHRNG, UBA1, CAPS, PSPH, ERCC6, EDNRB, MMD, VIPAS39, CAST, TOR1A, RAPSN, PEX7, COL6A3, DPAGT1, POMC, ARC, HRAS, NODAL, GPI, VIP, KAT6B, FAS, CNTN1, MAGEL2,
APP, NEB, LGI4, TNNC2, SMN1, SELENON, VPS39, COL1A2, MAL, ACTA1, C3, ERG, TRPV4, BICD2, KY, DYNC1H1, CHRNA1, KLHL40, GLDN, PELO, AGA, POR, COL6A1, PRKAR1A, PSAT1,
DSE, BIK, MYH3, STAR, TPM2, RUNX1, ACTG1, RYR3, CRTAP, SMN2, PIEZO1, PTEN, PIEZO2, RHO, MARS1, ITCH, CHST14, NAIP, CFL2, HP, CA2, PMP22, GATA1, RYR2, SERPINH1,
PPIB, CHRND, WNK4, VPS33B, PALM, MYH8, ZMPSTE24, MYBPC3, ECEL1, CHAT, NAV1, RAB11A, PHGDH, SEMA3A, USP18, ZC4H2, DMPK, ADAM22, DOK7, CHRNB1, TNNT1, GBE1, UBC, SCN8A, NUCLEOLIN,
MUSK, SLC29A3, SALL4, BAD, NALCN, TAT, FLNB, SLC6A9, NBEAL2, LITAF, TNNT3, C5, TPM3, CREBBP, TGFB3, FBN1, C2, C6, CHRNE, RYR1, MBP, C7, MYH2, FBN2, MOS,
TRIO, CACNA1S, COL1A1, MYH9, PTER, CIC, COIL, DHCR24, SERPINF1, LMNA, SLC35A3, SOX10, WNK1, POLE, COL2A1, MTM1, MAG, SYNE1, MCC, COL6A2, IGHMBP2, CNTNAP1, LAMA2, PLOD2, PIP,
NFASC, FKBP10, TUBA8, ACTB, TTN, TNNI2, GLE1, MYBPC1, VILL
